Organism: Drosophila melanogaster
Source: Alliance of Genome Resources curated wild-type expression

Genes expressed here (1):
- dsx (doublesex): (adult stage, in situ reporter) PMID:20454565

Structure: surstylar long bristle
Single long bristle at the end of the surstylus. Sometimes there is more than one long bristle per surstylus.
Identifier: FBbt:00004471
Synonyms: clasper long bristle
Parent terms: is a male terminalia sensillum; is a chaeta; part of surstylus
